Regulator: mmu-miR-696 (microRNA 696)
Species: Mus musculus
Database: RegNetwork

Targets (91):
1700013G24Rik, 4930547M16Rik, Acaa2, Acot12, Akap9, Ank1, Aqp5, Arid4b, Armc8, Barx1, Bend6, Cab39, Ccrl2, Cd177, Cd200r1, Cdc42bpb, Cdh10, Cdk12, Cimap1b, Clec2m, Clk3, Cntfr, Cntnap2, Ctnnb1, Defb2,
Dusp3, Entpd4, Ephb1, Faxc, Fbxo34, Gabarapl1, Gnpda1, Grik3, Gsg1l, Herc6, Hint1, Hip1, Hp1bp3, Hras, Ift122, Kcna5, Kcnq2, Kdm6b, Ly6c1, Lzic, Macroh2a1, Magi1, Mcidas, Mfsd11, Mir99ahg,
Mycbp, Nfx1, Nrn1l, Nsun7, Oas1h, Ociad1, Otub1, Paqr9, Pcdha1, Phf21b, Ppargc1a, Ppfibp2, Prkaa2, Prrg2, Psmd5, Ranbp17, Rimbp3, Rsph3a, Rsph3b, Scrt1, Sez6, Sh2d6, Slc15a3, Slc1a2, Slc5a1,
Smim41, Snx4, Tcp11, Tmem88, Tpd52l2, Tpst2, Trmt2b, Tshz3, Tspan3, Unc5a, Vsig4, Wdr1, Wdr48, Wtap, Wwox, Zswim6
